GO term: mismatch repair complex
Species: Gallus gallus
Database: Gene Ontology annotations
Description: Any complex formed of proteins that act in mismatch repair.
Identifier: GO:0032300
Parent terms: is a protein-containing complex; part of intracellular anatomical structure
Child terms with annotated genes: MutSalpha complex (3); MutSbeta complex (2); MutLalpha complex (1); MutLbeta complex (1); MutLgamma complex (1)
Aspect: cellular component
Evidence codes: IBA biological aspect of ancestor; IEA electronic annotation

Genes annotated directly (4):
- A0A8V0XKC1: part of, IEA; IBA
- MLH1 (mutL homolog 1): part of, IEA
- PMS1 (PMS1 homolog 1, mismatch repair system component): part of, IEA; IBA
- PMS2 (PMS1 homolog 2, mismatch repair system component): part of, IEA

Further genes annotated to more specific terms (4):
MSH3 SGF29 MSH2 MSH6
